Pathway: glypican signaling pathway
Species: Rattus norvegicus
Database: Rat Genome Database Pathway Ontology annotations
Description: Glypicans are heparan sulfate proteoglycans represented by six families in mammals. They impact on a number of signaling pathways; the effect on signaling can be either inhibitory or stimulatory, depending on the context. They also appear to integrate directional cues important for neuronal migration, axon guidance and synapse formation.
Identifier: PW:0000658
Parent terms: is a proteoglycan signaling pathway
Evidence codes: ISO sequence orthology

Genes annotated directly: ISO from PID (37):
App, Blk, Bmp4, Cripto, Fgf2, Fgf7, Fgfr1, Fgr, Flt1, Furin, Fyn, Gpc1, Gpc2, Gpc3, Hck, Lama1, Lck, Lyn, Mapk8, Mapk9, Mdk, Nrg1, Pla2g2a, Prnp, Ptch1,
Serpinc1, Shh, Slit2, Smad2, Src, Tgfb1, Tgfb2, Tgfb3, Tgfbr1, Tgfbr2, Vegfa, Yes1
